neuroblast division in subventricular zone (GO:0021849)
Mus musculus, miEAA, GO Annotations indirect mature

microRNAs (10):
mmu-miR-184-3p, mmu-miR-1956, mmu-miR-199a-5p, mmu-miR-344d-3p, mmu-miR-344e-3p, mmu-miR-409-3p, mmu-miR-410-3p, mmu-miR-5124a, mmu-miR-743a-3p, mmu-miR-743b-3p
